# PRDM14 (PR/SET domain 14)

Organism: Homo sapiens
Source: ChEA3 tissue library, all tissues
Content: genes co-expressed with the factor in samples of this tissue

Co-expressed genes (300):
DNMT3B, TRIM71, POU5F1, VRTN, LIN28A, ZSCAN10, ZFP42, PODXL, PHC1, CLDN6, C13orf42, SEPHS1, CYP2S1, LRRK1, TENT5B, ABHD12B, GPC4, SLC7A3, HHLA1, USP44, TERF1, APELA, AASS, NANOG, SEMA6A,
CNMD, L1TD1, JARID2, CD24, FZD7, UGP2, NANOGP8, CRIPTO, LRRN1, EPHA1, USP9X, PHC1P1, HES3, RBPMS2, ARID3B, DPPA4, CECR2, SLC16A1, RCC2, SALL2, FGF4, VASH2, SINHCAF, IGF2BP3, NLN,
MTA3, NASP, GPR176, JADE1, FGFR1, SNRPN, HMGB3, NLGN4X, RP11-240B13.2, IGF2BP1, GLDC, FOXH1, LARGE2, KLRG2, TCF7L1, MDN1, SALL4, CLN8, TEAD2, GRPR, POLR3G, SCGB3A2, RPL39L, PSIP1, LIN28B,
RP11-520B13.8, ZNF589, RP11-277E18.2, AKIRIN1, MAD2L2, TRIML2, G3BP1, LOC102724560, FOXD3, PFAS, NR6A1, MSH2, XRCC5, ANKRD18CP, ZIC3, NODAL, RRAS2, F11R, FRAS1, RCOR2, FBN3, USP28, TRIM24, BEND3, ALPG,
NPM1, PSAT1, ANOS1, HSP90AB1, NLRP2, GULP1, CBS, NLRP7, ZIC5, PAICS, TET1, ZNF649, PARP1, SLC39A10, WDHD1, MRS2, GABRB3, TGIF1, HELLS, FOXI3, CDC25A, GINS1, ZNF732, MYH10, UNG,
KNOP1, CACHD1, GLB1L3, TUNAR, G3BP2, SIRT1, CRIPTO3, SMARCC1, SET, ESRP1, RBPMS, LDHB, WWC2, PAWR, ZNF281, GLI2, BEND4, MAGEB17, USO1, RASL11B, TIMCC, HNRNPC, DNMT3A, QSER1, ADH5,
VSIG10, GFPT2, PRDX1, HSPD1, ZNF121, ENAH, LAPTM4B, SMPDL3B, PCDH1, CBX2, AP1M2, HNRNPA1, CGNL1, KIF26A, IDH1, KDM2B, ADAMTS19, CDCA7L, TEAD4, TDRP, SFRP1, B3GNT7, MIS18A, PMM2, ORC1,
NKX1-2, AC007325.2, SALL1, AIF1L, RAB15, GCNT2, NUDT15, IPO5, CXADR, PPM1B, SSB, UTF1, FRAT2, PHGDH, N4BP3, PRICKLE1, PCYT1B, PIMREG, PPAT, LARS1, ZNF286A, AGO1, FAM220CP, CFAP95, GJA1,
RAN, FAM124A, ZNF826P, ADD2, GDF3, SUMO1, ATXN3, SKIL, AK4, DPPA2, ACVR2B, HMGA1, LRAT, EPHX3, BCAT1, ZNF462, CHEK2, GET1P1, HNRNPA2B1, DEPDC1B, HIP1, ZNF532, AP1S2, KLHDC7A, SUPT16H,
CEBPZ, HLA-DPB2, ZWILCH, BUB1B, GRID2, ZIC2, KDM1A, SERBP1, GAL, CSE1L, DNA2, TSR1, LARP7, MCM3, PALM3, ZNF93, PLA2G3, SOX13, PSMB5, AEN, SALL3, TNRC6A, DNMT3L, LSM12, MCM5,
PGAM1, TRIM28, CCNC, PSMD11, CDC6, NUCLEOLIN, TCOF1, BUB1, ZNF587B, UBE2G1, DSCC1, HDAC2, SYN3, CCNG1, NSD1, KDM4A, SOX2, DCP2, FLVCR1, ZNF770, AZIN1, APEX1, NUP54, TEX10, PDPN,
SYT6, SLC7A8, PIF1, KPNA2, PRKCI, CDYL, ZNF483, HSD17B4, ALPL, SKA3, AC016577.1, TSSC2, SMS, ZNF525, ZNF814, CDC123, FHIP1A, TMEM167A, ELOVL6, TXLNG, ALDH7A1, KDM5B, GYG2, ERVMER34-1, MFAP2
